GO term: DNA-directed DNA polymerase activity
Species: Gallus gallus
Database: Gene Ontology annotations
Description: Catalysis of the reaction: deoxynucleoside triphosphate + DNA(n) = diphosphate + DNA(n+1); DNA-template-directed extension of the 3'-end of a DNA strand by one nucleotide at a time.
Identifier: GO:0003887
Parent terms: is a DNA polymerase activity
Aspect: molecular function
Evidence codes: IBA biological aspect of ancestor; IDA direct assay; IEA electronic annotation; ISS sequence or structural similarity

Genes annotated directly (4):
- POLD3 (DNA polymerase delta 3, accessory subunit): contributes to, IBA
- POLD4 (DNA polymerase delta 4, accessory subunit): contributes to, IBA
- POLG (DNA polymerase gamma, catalytic subunit): enables, IDA PMID:3930505; IEA; IBA
- PRIMPOL (primase and DNA directed polymerase): enables, IEA; ISS; IBA

Genes annotated directly: enables, IEA (112):
- A0A8V0YEU5
- A0A8V0X5X9
- A0A8V0ZV91
- A0A8V0YDQ5
- LOC107052718 (endogenous retrovirus group K member 11 Pol protein)
- A0A8V0YL38
- A0A8V0Z880
- A0A8V0YME6
- A0A8V0X4T8
- LOC112530482 (uncharacterized LOC112530482)
- A0A8V0ZAU2
- A0A8V0YQY6
- A0A8V0Y114
- A0A8V0YA78
- A0A8V1AAV0
- A0A8V0XUS9
- A0A8V1A1B0
- LOC121110417 (uncharacterized LOC121110417)
- A0A8V0XT59
- A0A8V0YA88
- A0A8V0ZIJ1
- A0A8V0ZRF6
- LOC121107320 (endogenous retrovirus group K member 10 Gag polyprotein-like)
- A0A8V0XLS0
- A0A3Q2UC66
- A0A8V0YNK3
- A0A8V0YMG2
- A0A8V0X645
- A0A3Q2UPW6
- A0A8V0XIR6
- A0A8V0ZUX4
- A0A8V0X712
- A0A8V0YKI3
- A0A8V0XJ92
- A0A8V0YEQ8
- A0A8V0YET1
- A0A8V0Y0T7
- A0A8V0YBF1
- A0A8V0XSC3
- A0A8V0XUQ8
- A0A8V0Y3V3
- A0A8V1A2Z1
- A0A8V0XTV7
- A0A8V0YEY6
- A0A8V0YLT9
- DNTT (DNA nucleotidylexotransferase)
- A0A8V0YLW0
- A0A8V0Y419
- A0A8V0XYS0
- A0A8V0YRP7
- A0A8V0YKF4
- A0A8V0YI70
- A0A8V0XXE2
- A0A8V0XZ87
- A0A8V0X6E3
- A0A8V0XWV7
- A0A3Q2UIC2
- A0A8V0Y058
- A0A8V0ZH10
- A0A8V0YIX1
- A0A8V0Z7W3
- A0A8V0ZRZ0
- A0A8V0ZN40
- POLG2 (DNA polymerase gamma 2, accessory subunit)
- A0A8V0YNX5
- A0A8V0XU25
- A0A8V0XJ57
- A0A8V0X6B7
- A0A3Q3A7P9
- A0A8V0XHQ0
- A0A8V0YTQ0
- A0A8V0Y9F3
- A0A8V0XW86
- LOC121108214 (uncharacterized LOC121108214)
- TERT (telomerase reverse transcriptase)
- A0A8V0Y990
- A0A8V0Y9Z3
- A0A8V0XVL7
- A0A8V0YFZ5
- A0A8V0XDV3
- LOC121109412 (endogenous retrovirus group K member 25 Pol protein-like)
- A0A8V0XNF0
- A0A8V0XYS6
- A0A8V0YJC3
- A0A8V0X0A7
- A0A8V0XZV9
- POLD1 (DNA polymerase delta 1, catalytic subunit)
- A0A8V0X4S9
- A0A8V0Y1X7
- A0A8V0Y8J2
- A0A8V0X5M5
- A0A8V0WZG5
- A0A8V0YQW0
- A0A8V0XT67
- A0A8V0XX97
- A0A8V0XSX5
- A0A8V0XQW6
- A0A8V0ZSY6
- A0A8V0YEU7
- POLH (DNA polymerase eta)
- LOC770705 (envelope glycoprotein gp95-like)
- A0A8V0XZB9
- A0A8V1A6P0
- A0A8V0YFA1
- RPP40 (ribonuclease P/MRP subunit p40)
- A0A8V0X900
- A0A8V0YIQ4
- A0A8V0XIV5
- A0A8V0X1Q9
- A0A8V0Y2K9
- A0A8V0Y8C3
- A0A8V0YG44

Genes annotated directly: enables, IEA; IBA (9):
REV1, POLB, POLN, POLL, POLK, POLQ, POLA1, REV3L, POLE
